Compound: GSK237700A
Species: Homo sapiens
Database: DSigDB
Evidence: kinase inhibitor profiling, GSK panel

Targets (1):
- PLK1 (polo like kinase 1): 9.36% of control activity at 0.1uM; 2.34% of control activity at 1uM
